Disease: Chest Pain
Species: Homo sapiens
Database: Rat Genome Database disease ontology annotations
Description: Pressure, burning, or numbness in the chest.
Identifier: DOID:9003674
Synonyms: Chest Pains; Precordial Catch; Precordial Catch Syndrome; Texidor's Twinge; Texidor Twinge
Parent terms: is a Pain
Child terms with annotated genes: Angina Pectoris (43)
Evidence codes: EXP inferred from experiment; IAGP association of genotype and phenotype

Genes annotated directly (10):
- ABCA4 (ATP binding cassette subfamily A member 4): IAGP from ClinVar PMID:11017087
- CRH (corticotropin releasing hormone): EXP from CTD PMID:2563132
- DNAH11 (dynein axonemal heavy chain 11): IAGP from ClinVar PMID:25741868
- DSP (desmoplakin): IAGP from ClinVar PMID:20400443
- ENG (endoglin): IAGP from ClinVar PMID:17576681
- MYBPC3 (myosin binding protein C3): IAGP from ClinVar PMID:17576681
- PALB2 (partner and localizer of BRCA2): IAGP from ClinVar PMID:25741868
- SCN2A (sodium voltage-gated channel alpha subunit 2): IAGP from ClinVar PMID:25741868
- STAG1 (STAG1 cohesin complex component): IAGP from ClinVar
- TMEM43 (transmembrane protein 43): IAGP from ClinVar PMID:25741868

Further genes annotated to more specific terms (43):
- CPB2 (carboxypeptidase B2)
- ABCC6 (ATP binding cassette subfamily C member 6)
- PPBP (pro-platelet basic protein)
- KCNJ8 (potassium inwardly rectifying channel subfamily J member 8)
- BDNF (brain derived neurotrophic factor)
- TLR4 (toll like receptor 4)
- TNF (tumor necrosis factor)
- CXCL8 (C-X-C motif chemokine ligand 8)
- ADRB2 (adrenoceptor beta 2)
- BDKRB2 (bradykinin receptor B2)
- ACE (angiotensin I converting enzyme)
- ICAM1 (intercellular adhesion molecule 1)
- SPP1 (secreted phosphoprotein 1)
- PLAU (plasminogen activator, urokinase)
- AKT1 (AKT serine/threonine kinase 1)
- AVP (arginine vasopressin)
- CRP (C-reactive protein)
- SELP (selectin P)
- AGT (angiotensinogen)
- F7 (coagulation factor VII)
- MTHFR (methylenetetrahydrofolate reductase)
- EDN1 (endothelin 1)
- SOD3 (superoxide dismutase 3)
- MIR155 (microRNA 155)
- AGTR1 (angiotensin II receptor type 1)
- MIR21 (microRNA 21)
- MMP1 (matrix metallopeptidase 1)
- ITGA2 (integrin subunit alpha 2)
- HMGCR (3-hydroxy-3-methylglutaryl-CoA reductase)
- RBP4 (retinol binding protein 4)
- ADRB1 (adrenoceptor beta 1)
- MIR146A (microRNA 146a)
- PTEN (phosphatase and tensin homolog)
- TXN (thioredoxin)
- SERPINC1 (serpin family C member 1)
- ITIH4 (inter-alpha-trypsin inhibitor heavy chain 4)
- MIR126 (microRNA 126)
- TNFRSF11B (TNF receptor superfamily member 11b)
- ITGAM (integrin subunit alpha M)
- MMP9 (matrix metallopeptidase 9)
- APOA4 (apolipoprotein A4)
- PAPPA (pappalysin 1)
- BDKRB1 (bradykinin receptor B1)
